Organism: Caenorhabditis elegans
Source: WormBase phenotype annotations

Genes whose perturbation gives this phenotype (28):
- atp-3 (Oligomycin sensitivity conferral protein): (RNAi) WBPaper00040984
- daf-16 (Forkhead box protein O): (allele) WBPaper00004310
- daf-25 (Dauer abnormal formation protein 25): (allele) WBPaper00037841
- egl-32: (allele) WBPaper00004310
- egl-4 (cGMP-dependent protein kinase;cGMP-dependent protein kinase egl-4): (allele) WBPaper00004310
- grk-2 (G protein-coupled receptor kinase 2): (allele) WBPaper00013467
- heri-1 (Chromo domain-containing protein): (allele) WBPaper00028963
- hyls-1 (Centriolar and ciliogenesis-associated protein hyls-1;Hydrolethalus syndrome protein 1 homolog): (allele) WBPaper00035062
- myrf-1 (Myelin regulatory factor homolog 1, N-terminal): (RNAi) WBPaper00040984
- nrf-5 (Nose resistant to fluoxetine protein 5): (allele) WBPaper00045871
- nsy-1 (Mitogen-activated protein kinase kinase kinase nsy-1;mitogen-activated protein kinase kinase kinase): (allele) WBPaper00028386
- odr-1 (guanylate cyclase): (allele) WBPaper00001786
- odr-2 (Homolog of Odr-2 (Two);Protein quiver;Protein sleepless): (allele) WBPaper00001786
- odr-3 (Guanine nucleotide-binding protein alpha-17 subunit): (allele) WBPaper00028386
- odr-5: (allele) WBPaper00001786
- odr-6: (allele) WBPaper00001786
- osm-5 (Intraflagellar transport protein 88 homolog): (allele) WBPaper00035062
- ptc-1 (Protein patched homolog 1;SSD domain-containing protein): (RNAi) WBPaper00040984
- qua-1 (Protein qua-1): (RNAi) WBPaper00040984
- R13H8.3 (ncRNA): (allele) WBPaper00004310
- R13H8.4 (ncRNA): (allele) WBPaper00004310
- R13H8.5 (ncRNA): (allele) WBPaper00004310
- R13H8.6: (allele) WBPaper00004310
- rgs-3 (RGS domain-containing protein;Regulator of G-protein signaling rgs-3): (allele) WBPaper00028963
- rpi-2 (Protein XRP2): (allele) WBPaper00050371
- vha-6 (V-type proton ATPase 116 kDa subunit a 3): (RNAi) WBPaper00040984
- wdr-60 (WD Repeat protein): (allele) WBPaper00050371
- Y48G1A.8: (allele) WBPaper00037841

Phenotype: isoamyl alcohol chemotaxis defective
Failure to execute the characteristic response to isoamyl alcohol as defined by control animals. In C.elegans isoamyl alcohol is typically attractive.
Identifier: WBPhenotype:0000304
Parent terms: is a odorant positive chemotaxis defective; is a isoamyl alcohol chemotaxis variant
